Organism: Caenorhabditis elegans
Source: WormBase anatomy annotations
Further genes annotated only to more specific terms: 611

Genes expressed here (1):
- arg-1 (Delta-like protein): WBPaper00051357

Genes expressed here: enriched, WBPaper00061651 (233):
F46H5.3, mlp-1, rps-5, rpl-24, rps-20, exc-9, rpl-3, rpl-14, unc-132, rab-11.1, M60.4, strl-1, fau-1, rpl-31, nid-1, rack-1, rpl-19, dgn-1, rpl-32, F49E2.5, pdi-6, sec-61.B, ZC247.1, unc-59, C48B6.10,
pqn-8, cox-5B, K07C11.7, nfya-2, rpl-35A, rpl-18A, cyn-5, icd-2, klp-4, trap-3, pak-1, act-4, cab-1, F35D11.1, eef-1B.1, rps-29, spp-8, Y69A2AR.18, rpl-35, rps-28, gst-7, akt-1, calu-1, rps-15A, C47D12.5,
Y82E9BR.3, rps-24, spp-10, inx-9, sec-61.A, nex-1, rpl-23, alh-8, F40F8.5, let-268, unc-83, rps-26, rbm-3.2, unc-98, rpl-37A, mig-6, trap-1, F23H11.5, ssq-1, rpl-15, hlh-12, kin-36, rab-8, rpl-7, T04F8.3,
gdh-1, let-2, rpsa-1, Y110A7A.7, ucr-2.2, trap-4, eef-1A.1, ptb-1, rpl-11.2, ptrn-1, rps-18, test-1, rps-19, erd-2.1, cox-5A, F43C9.2, C14B9.10, rps-14, F35E12.10, ubq-2, rpl-10L, ssq-2, flp-10, anc-1, crt-1,
rpl-9, K07C11.8, ears-1, aak-1, W04A8.4, rpl-10a, rpl-41.2, ost-1, noca-1, ril-1, ina-1, rps-27A, rpl-37.1, clik-3, M01B12.4, T16G12.12, rpl-21, iff-2, cars-1, C35A5.6, F14H12.8, cyn-6, rps-13, tbca-1, F07H5.3,
rps-4, pmpl-1, trap-2, rpl-13, fkb-1, F47B10.4, tba-2, rpl-36A, C10A4.3, rpl-6, fkb-2, rpl-37.2, rps-3, sucl-1, ztf-7, F35A5.2, nlp-12, EGAP1.5, rpl-41.1, him-4, rpl-26, rps-15, F55D12.5, rpl-12, lam-1,
rps-27, selt-1.1, M01G12.14, rps-2, T02E1.8, rps-17, rpl-22, atf-4, rpl-18, eef-1B.2, rpl-8, Y71F9AL.9, mai-2, C13F10.1, B0286.1, C56C10.9, rpl-23A.2, rpl-13A, Y73F8A.26, Y59C2A.1, sec-61.G, rpl-28, rps-12, rrn-1.1, rps-10,
ent-2, epi-1, lec-1, rpl-36, rpl-30, atp-2, rps-9, rps-7, W03G11.4, C27A7.5, eef-1G, rplp-2.2, T19D12.6, K03B8.6, fbxa-154, aldo-2, lam-2, R06C1.4, tba-1, rps-23, spp-15, F13D12.10, htz-1, rpl-38, plp-1,
ant-1.1, rpl-34, hsp-3, rps-8, F22H10.6, C15C8.7, eef-2, rps-3A, fkb-5, rpl-4, R04F11.2, rpl-27A, ndk-1, T28D9.1, rpl-29, rplp-2.1, pdi-1, afd-1, T07C4.3, rap-1, rps-11, rrn-2.1, rpl-5, F53E2.2, tsn-1,
rpl-17, rps-21, spat-3, rps-25, unc-44, rps-6, rplp-0, emb-9

Structure: male distal tip cell
one of a pair of cells, situates at the distal tip of the male gonad.
Identifier: WBbt:0006864
Parent terms: is a DTC; part of male gonad
Child terms with annotated genes: gon_male_dtc posterior (621); gon_male_dtc anterior (621)
